Organism: Homo sapiens
Source: Enrichr library Rare Diseases GeneRIF Gene Lists
Set type: genes associated with a disease
Resource: https://www.ncbi.nlm.nih.gov/gene/about-generif

Genes (17):
CCBE1, SOX18, PIEZO1, CDK5, FOXO3, IKBKG, VEGFC, GJC2, RORC, PDPN, KDR, PTPN14, FAT4, GATA2, FLT4, KIF11, FOXC2

Set: Lymphedema congenital
